Transcription factor: RARG (retinoic acid receptor gamma)
Species: Homo sapiens
Database: ChEA3 tissue library, muscle
Content: genes co-expressed with the factor in samples of this tissue

Co-expressed genes (300):
MXRA8, PCOLCE, NUMBL, CALHM2, TNFRSF1A, TIMP2, G6PD, MAPK3, RHBDF1, LRP10, RECK, MRGPRF, VASN, VAT1, NAALADL1, FGFR1, CDC42EP2, MAN2B1, NPR2, EHD2, CD248, IDUA, PLEKHO2, MGAT1, TTC7A,
TSPAN4, C1R, MMP2, PCDHGA12, CLIP3, LTBR, CBLN3, NFATC4, EML3, SNX33, SSH3, CD81, C1S, SGSH, CAPN5, MDGA1, MMP17, PODN, CTSA, PRRX2, STAT6, TMEM119, GNL1, NAGLU, GRN,
ANKRD53, RAB3IL1, ADAM33, PLPP3, EVA1B, SERPING1, HPS1, SCARA3, FOXF2, PIP5K1C, GRK5, EFEMP2, FBLN2, PPM1M, LGALS3, TFE3, ATP8B2, COL6A2, CREB3L1, B3GNT9, PRSS12, CAMK2N1, LRRN4CL, RNH1, ZDHHC1,
CYGB, SMPD1, SLC10A3, C14orf132, SLC39A13, TBC1D2B, PGM5P4, GRINA, METRNL, IGFBP4, VSIR, PLD2, PIANP, NR2F1, CYB5R3, PRRT1, ECM1, PLBD2, OAF, SLC1A5, MAN2B2, HDAC7, TWIST2, NBL1, NKX6-1,
JDP2, NADK, SOCS1, SLC2A10, TRPV4, CSF1, CRTAP, CDC42EP4, SORBS3, GJD3, PEPD, MICALL2, MTMR11, SCPEP1, ABCC1, LAYN, ETHE1, MXD4, ZFP36L2, C1RL, TWSG1, PCDHGC3, LAMP1, CNOT12, TRAF7,
RNF24, OSR2, MAPK7, ADM, RBCK1, SCAMP4, SOD3, TRADD, LY6E, ABL1, COL6A1, CACNB3, LLNLR-271C9.1, TRIP6, HGSNAT, SLC35B2, RP11-579D7.8, ARSA, GLIS2, CDC25B, AC234582.1, PHETA2, SDF4, IKBKG, CLDN23,
DAP, MARVELD1, GPNMB, LTBP4, SHKBP1, GJC2, ZDHHC8, FAM180A, TMEM198B, SPON2, FOXF1, SHISA5, MUC1, GPR108, PGLS, RRAS, EPS8L2, STXBP1, NHLRC4, CD151, TMEM115, NFE2L2, TMEM54, TPP1, GSDMD,
MGAT4B, TCF21, SLC29A3, CORO1B, OSBPL5, THY1, EMILIN1, ZYX, ADCY3, RARRES1, CYBC1, CYBRD1, FAM86GP, CDIPT, BASP1, ST6GALNAC6, TPBG, RIN3, FAM20C, RP5-1024G6.9, CLSTN1, CNP, GBA1, GPR176, CERCAM,
RAB13, ARPC1B, NLGN2, HS1BP3, QSOX1, GAL3ST4, SNX9, MINK1, SLC45A1, GNAI2, CTSK, LOXL1, ABHD14B, MOXD1, GLMP, XG, RHOG, FNDC11, ARAP1, FAM167B, LDOC1, LPAR1, IER5L, ITM2B, ABHD15,
RPS6KA2, MEIS3P1, TMEM256-PLSCR3, RAB5C, CD99, HEBP1, MAP3K12, SEMA3B, SHFL, ELANE, TPST1, SH3PXD2B, C17orf100, KCND1, CPZ, FBLN5, C17orf58, RAB7B, RAB34, CYB561, MYD88, NAB2, HEXB, MROH6, CLMP,
PIK3R2, C6orf89, DCTD, BDKRB2, CTSO, TM9SF1, SLC35C1, MVP, RASSF1, APPL2, TMEM214, PIGT, SLC25A43, TMEM43, TAGLN2, SLC67A1-AS, RNPEP, F2RL2, TMEM184B, TCIRG1, KDSR, PRDM8, AC018755.16, GNA12, TRIOBP,
BACE1, SLC6A9, PI4K2A, DGKQ, YIPF3, MFAP4, PDLIM2, TMEM158, CREBL2, TMEM35A, UBE2Z, PRAF2, DRAM1, PTMS, WIPI2, EMP3, MTMR9LP, MRC2, EPAS1, TSPO, TMEM248, ERGIC1, INF2, TPD52L2, SNAPC2
